GTP binding
Nakaseomyces glabratus CBS 138, Gene Ontology annotations

Binding to GTP, guanosine triphosphate.

Identifier: GO:0005525
Parent terms: is a guanyl ribonucleotide binding; is a purine ribonucleoside triphosphate binding; is a anion binding
Aspect: molecular function
Evidence codes: IEA electronic annotation

Genes annotated directly: enables, IEA (69):
ARF1, CAGL0A01980g, CAGL0A02552g, CAGL0B02453g, CAGL0B02497g, CAGL0B04345g, CAGL0C02453g, CAGL0C03369g, CAGL0D03454g, CAGL0D05808g, CAGL0E02607g, CAGL0E03113g, CAGL0E04840g, CAGL0E05896g, CAGL0E06292g, CAGL0F01529g, CAGL0F05269g, CAGL0G02255g, CAGL0G05764g, CAGL0G06754g, CAGL0G07689g, CAGL0G09581g, CAGL0H01265g, CAGL0H05709g, CAGL0H09724g,
CAGL0I00594g, CAGL0I00660g, CAGL0I00858g, CAGL0I02332g, CAGL0I03916g, CAGL0I08195g, CAGL0I09306g, CAGL0I10835g, CAGL0J00715g, CAGL0J01221g, CAGL0J05412g, CAGL0J05632g, CAGL0J06094g, CAGL0J08635g, CAGL0J08888g, CAGL0J11242g, CAGL0K00781g, CAGL0K03113g, CAGL0K04455g, CAGL0K05027g, CAGL0K06017g, CAGL0K07986g, CAGL0K09394g, CAGL0K12672g, CAGL0L02783g,
CAGL0L02893g, CAGL0L03652g, CAGL0L12826g, CAGL0M01122g, CAGL0M03817g, CAGL0M07546g, CAGL0M08294g, EFT2, GEM1, GPA1, PSA1, RAS1, RHO1, RHO4, SUP35, TEM1, TUB2, VIG9, VPS1
